# cold sensitivity: decreased (tryptophan)

Organism: Saccharomyces cerevisiae S288C
Source: Saccharomyces Genome Database phenotype annotations

Genes whose perturbation gives this phenotype (2):
- PCK1 (phosphoenolpyruvate carboxykinase PCK1): overexpression, homozygous diploid, reduced temperature (10°C) PMID:25725023
- PRO1 (glutamate 5-kinase): overexpression, homozygous diploid, reduced temperature (10°C) PMID:25725023

Parent terms: is a cold sensitivity: decreased
